# mmu-miR-666-3p

Organism: Mus musculus
Source: RegNetwork

Targets (327):
Phf5a, Myo5b, Dner, Lypla2, Tnfrsf25, Tcf4, Rad9a, Ckap5, Foxn1, Hnrnpa2b1, Jagn1, Mycbp, Taf4, Snta1, A4galt, Lrrc61, Sptbn1, Relb, Fez2, Zpr1, Ralgps1, Adamts6, Pdcd7, Nrxn2, Tcp11l2,
Fem1b, Arhgef12, Rab3a, Zcchc17, Dnajc18, Hmga1b, Satb2, Dnm1, Phf21a, AI836003, Bahd1, Nr6a1, Khdrbs1, Nfib, Gcat, Fam81a, Emx1, Pinlyp, Enc1, Adgrb3, Sc5d, Rfxank, Ncdn, Gclm, Homez,
Zfp395, Cntnap4, Sncaip, Phlpp2, Nckipsd, Zmat3, Plekhg3, Zbtb46, Ppp1r14b, Tnp2, Bex3, Stx5a, Adam15, Qtman, Pdrg1, Pcsk6, Pigb, Inpp5a, Cop1, Defb20, Mmp24, Tmod2, Rragc, Nob1, Ppp1r16b,
Marchf8, Kcnh3, Ntaq1, Fam20b, Shroom1, Dixdc1, Mon2, Edn3, Dnaja3, Tbp, Tmem229b, Cd40lg, Osr2, Hmga1, Ncoa1, Asb1, Myo18a, Nrbp1, Scn8a, Csde1, Nova1, Mtmr2, Plbd2, Mtfr1l, Hnrnpab,
Ldoc1, Spidr, Tjp1, Ing4, Ubtf, Ip6k2, Ina, Hsd11b2, Arid2, Wapl, Hamp, Ythdf2, Cryl1, Fhip2b, Smg7, Hecw1, Eif4b, Fcgbpl1, Rif1, Lyz1, Atxn7l3, Slc4a4, Cap1, Slk, Tmem232,
Zfp788, Ppp1ca, Cplane1, Ass1, Mlec, Dicer1, Nomo1, Hoxb3, Fam220a, Psmf1, Btf3, Fcer1a, Zfand6, Mpp3, Yipf3, Tmem143, Pou2f2, Ip6k3, Tmem178, Nr3c1, Ptgfrn, Gbf1, Rnf24, Lamp5, Osbpl11,
Cacna1d, Snx3, Gid4, Mlst8, Git1, Zfp462, Relt, Slc2a1, Gpr61, Slc6a2, Ddx52, Adamts12, Mex3b, Slc22a7, Snx27, Ssc4d, Ensa, Brk1, P4htm, Suds3, C87436, Acd, Map1a, Cspg5, Nop9,
Srgap2, Serf2, Nr2f6, Enox1, Armc8, Nags, Magi2, Lamtor3, Mcc, Zfand3, Tspan7, Htr2c, E2f1, Snx11, Grxcr2, Synj1, Rusc2, Atp6v1e2, Top6bl, Rab5c, Ccnd1, Rnf208, Cep55, Slc30a3, Nab2,
Prr5l, Kdm3b, Ankrd28, Hemgn, Itsn2, Mpc1, Lcorl, Impdh1, Lpp, Dcun1d3, Nckap5l, Haus5, Bbx, Dagla, Vsnl1, Pdap1, Ppp1r10, Nono, Pip5kl1, Sox2, Reep2, Mtdh, BC055111, Ccnl1, Zfp511,
Hddc3, Gpc3, Sec14l1, Gata6, Fzd4, Ldaf1, A130010J15Rik, Evi5l, Fndc5, Dnajc13, Sec62, Cilp, Dhrs3, Slc35a2, Ankrd48, Pnrc1, Gpr85, Ppp1r21, Stmn4, Popdc2, Syvn1, Tpra1, Rere, Zfp346, Agbl5,
Mmd, Cdv3, Vav2, Cnot12, Nsd1, Adamts5, Med1, D5Ertd579e, Vezt, Cdc6, Mtf2, G3bp2, Arl2, Sgms2, Igf2bp2, Bap1, Slc61a1, Slc2a8, Slc39a7, Tor2a, Slc10a6, Krt80, Tnfrsf12a, Ttl, Agap3,
Mtcp1, Gpatch2, Sh2d3c, Calm1, Sdf2, Slc35b2, Maf1, Cyth1, Fam168a, Lrfn4, Lemd3, Cttn, Cul4b, Ccnj, Gtpbp3, Csnk1g1, Ttll7, Ppp1r18, Supt5, Scyl2, Slc33a2, Zic3, Kcne5, Krt79, Tardbp,
Tnrc6a, Abpb, Zbtb18, Frrs1, Etv5, Ptrh1, Wnk1, Cbx1, Rlim, Chrdl1, Rc3h2, Ssrp1, Rbm25, Tmed8, Lypd1, Opa1, Pak3, Ptpn2, Mmel1, Pbx4, Gnas, Usp33, Tshz1, Tgfbi, Cib1,
Ldha, Med13l
